Gene set: PMC10085880__F7
Species: Homo sapiens
Database: Harmonizome dataset PFOCR Pathway Figure Associations 2024
Description: In silico identification of potential miRNAs -mRNA inflammatory networks implicated in the pathogenesis of COVID-19 (Pathway Figure Optical Character Recognition, )
Study: PMC10085880
Link: https://pfocr.wikipathways.org/figures/PMC10085880__F7.html
Set type: pathway
Association: protein-pathway associations extracted from figures in published literature
Measurement: association by literature curation

Genes (11):
TAB2 IRF9 STAT2 ADAR TLR3 TRAF3 SYK IRF3 NLRP3 IL10 NEB
